# cellular response to forskolin

Organism: Rattus norvegicus
Source: Gene Ontology annotations
Aspect: biological process
Evidence codes: IDA direct assay; IEA electronic annotation; IEP expression pattern; IMP mutant phenotype; ISO sequence orthology; ISS sequence or structural similarity

Any process that results in a change in state or activity of a cell (in terms of movement, secretion, enzyme production, gene expression, etc.) as a result of a forskolin stimulus.

Genes annotated directly (24):
- Adcy2 (adenylate cyclase 2): involved in, IDA PMID:1719547
- Adcy3 (adenylate cyclase 3): involved in, IDA PMID:24363043; IEA; ISO
- Adcy5 (adenylate cyclase 5): involved in, ISS; ISO
- Adcy6 (adenylate cyclase 6): involved in, ISS; ISO
- Adcy8 (adenylate cyclase 8): involved in, IDA PMID:13680124
- Ahr (aryl hydrocarbon receptor): involved in, ISO
- Akr1c3 (aldo-keto reductase family 1, member C3): involved in, IEP PMID:9731216
- Bysl (bystin-like): involved in, IEP PMID:15305856
- Cftr (CF transmembrane conductance regulator): involved in, ISS; ISO
- Creb1 (cAMP responsive element binding protein 1): involved in, IEA; ISO
- Efna5 (ephrin A5): acts upstream of or within, ISO
- Epha5 (EPH receptor A5): acts upstream of or within, ISO
- Fdx1 (ferredoxin 1): acts upstream of or within, ISO | involved in, IEP PMID:11064152; IEA
- Fdx2 (ferredoxin 2): involved in, IEA
- Gnai1 (G protein subunit alpha i1): involved in, IMP PMID:19703466
- Grin2b (glutamate ionotropic receptor NMDA type subunit 2B): involved in, IEP PMID:20067577
- Hdac8 (histone deacetylase 8): involved in, IDA PMID:28559304
- Hnrnpk (heterogeneous nuclear ribonucleoprotein K): involved in, IDA PMID:22684629
- Mir342 (microRNA 342): involved in, IEA
- Pim3 (Pim-3 proto-oncogene, serine/threonine kinase): involved in, IEP PMID:9632723
- Ptger3 (prostaglandin E receptor 3): involved in, IMP PMID:15937517
- Rap1a (RAP1A, member of RAS oncogene family): involved in, IDA PMID:10908723; IEA
- Rap1b (RAP1B, member of RAS oncogene family): involved in, IDA PMID:10908723; IEA
- Slc5a5 (solute carrier family 5 member 5): involved in, ISO

Identifier: GO:1904322
Parent terms: is a cellular response to lipid; is a cellular response to alcohol; is a cellular response to ketone; is a response to forskolin
